# cyclohydrolase activity

Organism: Aspergillus nidulans FGSC A4
Source: Gene Ontology annotations
Aspect: molecular function
Evidence codes: IBA biological aspect of ancestor; IEA electronic annotation

Catalysis of the hydrolysis of any non-peptide carbon-nitrogen bond in a cyclic amidine, a compound of the form R-C(=NH)-NH2, in a reaction that involves the opening of a ring.

Genes annotated directly (1):
- riboB (GTP cyclohydrolase II): enables, IBA; IEA

Further genes annotated to more specific terms (5):
ANIA_00797, ANIA_02998, ANIA_04464, ANIA_08188, ANIA_10981

Identifier: GO:0019238
Parent terms: is a hydrolase activity, acting on carbon-nitrogen (but not peptide) bonds, in cyclic amidines
Child terms with annotated genes: GTP cyclohydrolase activity (3); IMP cyclohydrolase activity (1); methenyltetrahydrofolate cyclohydrolase activity (1); phosphoribosyl-AMP cyclohydrolase activity (1)
